microRNA set: visceral motor neuron differentiation (GO:0021524)
Species: Rattus norvegicus
Database: miEAA, GO Annotations indirect mature

microRNAs (1):
rno-miR-31a-5p
